Organism: Schizosaccharomyces pombe
Source: Gene Ontology annotations
Aspect: cellular component
Evidence codes: EXP inferred from experiment

Genes annotated directly (1):
- mat1-Mi (M-specific transcription factor Mi): part of, EXP PMID:30089908

GO term: Pi Mi complex
A transcription factor complex composed of a homeodomain protein and the M-specific peptide Mi that acts at the regulatory region of genes required for the activation of meiosis.
Identifier: GO:0062071
Parent terms: is a RNA polymerase II transcription regulator complex
